GO0051382 kinetochore assembly
Homo sapiens, miEAA, miRWalk GO mature

microRNAs (22):
- hsa-miR-1-3p
- hsa-miR-10a-5p
- hsa-miR-122-5p
- hsa-miR-1226-3p
- hsa-miR-130b-3p
- hsa-miR-16-5p
- hsa-miR-17-5p
- hsa-miR-192-5p
- hsa-miR-19b-3p
- hsa-miR-20a-5p
- hsa-miR-215-5p
- hsa-miR-221-3p
- hsa-miR-27b-3p
- hsa-miR-32-5p
- hsa-miR-324-3p
- hsa-miR-34a-5p
- hsa-miR-373-3p
- hsa-miR-375-3p
- hsa-miR-877-5p
- hsa-miR-9-5p
- hsa-miR-92a-3p
- hsa-miR-93-3p
